positive regulation of cell differentiation (GO:0045597)
Drosophila melanogaster, FlyEnrichr library GO Biological Process GeneRIF

Set type: genes linked to the term through PubMed papers that mention both

Genes (21):
- jumu (jumeau)
- Rme-8 (Receptor mediated endocytosis 8)
- Rbfox1 (RNA-binding Fox protein 1)
- N (Notch)
- Nlg4 (Neuroligin 4)
- Egfr (Epidermal growth factor receptor)
- sav (salvador)
- bsk (basket)
- Rab5 (Rab5)
- ey (eyeless)
- Ets21C (Ets at 21C)
- wts (warts)
- Su(H) (Suppressor of Hairless)
- scrib (scribble)
- hpo (hippo)
- ftz-f1 (ftz transcription factor 1)
- tkv (thickveins)
- kay (kayak)
- dac (dachshund)
- kon (kon-tiki)
- dpp (decapentaplegic)
